Organism: Mus musculus
Source: miEAA, GO Annotations indirect mature

microRNAs (1):
mmu-miR-27a-3p

microRNA set: tooth eruption (GO:0044691)
